Gene list: MDAMB175VII BREAST
Species: Homo sapiens
Database: Enrichr library Cancer Cell Line Encyclopedia
Set type: genes highly expressed in a cancer cell line relative to other lines
Resource: https://portals.broadinstitute.org/ccle/home

Genes (215):
ENTPD3, PXMP4, TFF1, TNNI3, TFF2, TSKU, SLC4A8, MROH2A, ZG16B, TMEM86A, STEAP4, ZNF750, CACNA1D, SELE, GABRA3, RARRES1, BPIFA4P, BPIFB1, SP6, IYD, CATSPERB, KIAA1210, PIP, ABCC13, MPHOSPH6,
PRRT3, EBF4, MMEL1, FER1L4, PLEKHS1, CEACAM5, PKD1L1, LOC100506418, NRAD1, CXCL17, SPMIP5, ALDH3B2, LINGO1, CYSRT1, SLC45A3, SCUBE2, CMYA5, SERHL2, CAPN8, RAB12, CRACR2B, SGSM3, IFITM10, HCAR1, OCEL1,
TLR5, CIB3, RAB15, LOC100128098, REN, HMGCS2, CYP4Z2P, SCGB1D2, AGR3, LOC728730, ERP27, LOC100507516, HEATR4, DHRS2, GDPD3, CRISP3, NR1H3, ACBD3, ZMYND10, SCNN1A, WSCD2, MSMB, TMEM63A, ACOX2, NXNL2,
SCCPDH, FAM234B, MUC5B, FAM174B, PLA2G4F, SLC12A5, LRTOMT, PCDH20, CDH26, CLEC3A, GJA5, HS6ST3, HOPX, SMIM5, CNTN3, SLC39A2, CPAMD8, LOC100289255, TUBBP5, SLC7A13, CEACAM7, LOC158572, HYAL4, PSCA, GLDN,
IVL, SYT8, MB, KRABD1, CACNA1C, RHBG, HSD17B1, IGHE, VSIG10L, BPIFA2, VGLL1, TLE2, CEACAM1, TFF3, KCNJ3, PLIN1, ENTPD5, TPTE2P6, CST2, CCDC160, TCL1B, MUC2, SSH3, SFTPA2, UPK1A,
ARRB1, TTC39B, CALML5, KRT86, SNCG, LOC100507193, SHISA3, DEGS2, CRCT1, SPIRE2, RND1, TTC9, PEX11A, S100A9, MUCL1, SPRR3, GRHL3, KCTD21, SCYL3, MAGIX, TINCR, LOC440335, CASTOR1, TFAP2B, WWP1,
WNT4, OXGR1, NCCRP1, SCGB2A2, SLC52A3, FAM110A, KLHDC7A, GDPD2, PEX19, CAMP, LOC401052, HIGD1A, CAPS, CYP4F12, DOCK8-AS1, ATP12A, IGSF5, CYP4F8, PNPLA2, LRATD1, TLE6, SPRR1A, ELF5, TRAK1, SECISBP2L,
KRT81, PRG4, AGAP11, MIR29C, BHLHE41, DTX2P1-UPK3BP1-PMS2P11, TSPAN12, PLA2G2F, GABBR2, HSD17B2, FBP1, C1orf220, AOC1, CTSD, EDARADD, MUC3A, CAPN9, ABCC11, MS4A7, LRRC31, ZBTB42, LRRC10B, ADCY5, CAB39L, UPK3A,
SPDEF, DSCAM-AS1, ANXA9, BCAS1, MYRFL, EGF, SPTSSB, NECTIN4, MMRN2, FABP4, UPK3B, NT5C2, RIPOR3, ODAD3, CST4
